Mamastrovirus 13: curated Gene Ontology annotations
Source: UniProt-GOA
Evidence codes: ISS sequence or structural similarity

clathrin-dependent endocytosis of virus by host cell (biological process, GO:0075512)
- ORF2 (Capsid polyprotein VP86): involved in, ISS

T=3 icosahedral viral capsid (cellular component, GO:0039617)
- ORF2: located in, ISS
